combined oxidative phosphorylation deficiency 30
Homo sapiens, Rat Genome Database disease ontology annotations

A combined oxidative phosphorylation deficiency that has material basis in homozygous or compound heterozygous mutation in the TRMT10C gene on chromosome 3q12.3.

Identifier: DOID:0111471
Synonyms: COMBINED OXIDATIVE PHOSPHORYLATION DEFECT TYPE 30; COXPD30; TRMT10C-RELATED CONDITION
Parent terms: is a autosomal recessive disease; is a combined oxidative phosphorylation deficiency
Evidence codes: IAGP association of genotype and phenotype

Genes annotated directly (1):
- TRMT10C (tRNA methyltransferase 10C, mitochondrial RNase P subunit): IAGP from ClinVar; IAGP from OMIM; IAGP from ClinVar PMID:27132592; 1 more
